aspartic-type endopeptidase inhibitor activity
Saccharomyces cerevisiae S288C, Gene Ontology annotations

Binds to and stops, prevents or reduces the activity of aspartic-type endopeptidases.

Identifier: GO:0019828
Parent terms: is a endopeptidase inhibitor activity
Aspect: molecular function
Evidence codes: IMP mutant phenotype

Genes annotated directly (1):
- PAI3 (Pai3p): enables, IMP PMID:10655612
